Organism: Mus musculus
Source: MSigDB 2026.2.Mm, GO biological process

Members (112):
Ppara, Myc, Mas1, Rptor, Akt2, Slc45a3, P2ry6, Ptafr, Htr2a, Prxl2c, Nfkb1, Pdgfb, App, Uchl1, Supt20, Prkag2, Creb1, Pfkfb1, Ppp1ca, Tcf7l2, Dyrk2, Stk11, Mlst8, Prkaa2, Plcd1,
Prkaa1, Adra1b, Gcg, Avpr1b, Irs1, Phkg2, Mtor, Gpt, Igf2, Pth, Oprm1, Hif1a, Arnt, Sorbs1, Ppp4r3a, Gper1, Cd244a, Pmaip1, Esrrb, Sirt6, Lhcgr, Egf, Ppp1r3g, Ins1, Prkag3,
Hnf4a, Prkaca, Tox4, Sirt7, Akt1, Epm2aip1, Ppp1r3b, P2ry1, Mup11, Dgat2, Zbtb20, Ddb1, Prkag1, Mlxipl, Hmgb1, Snca, Src, Has2, Pth1r, Ppargc1a, Gapdhs, Ppp4r3b, Cry1, Foxo1, Cd36,
Ntsr1, Sirt1, Insr, C1qtnf2, Kat2b, P2rx7, Ptger4, Ppp1r3e, Rgn, Mup1, Mup2, Phkb, Igf1, Irs2, Mup3, Gpld1, Psen1, Ptpn2, Mup5, Adcyap1r1, Arpp19, Adcy10, Ctdspl2, Ins2, Ifng,
Gpd1, Gck, Ppp2ca, Slc25a12, Slc4a4, Kat2a, Wdr5, Pou1f1, Mup4, Phka1, Nnmt, Myh9

Gene set: GOBP_POSITIVE_REGULATION_OF_CARBOHYDRATE_METABOLIC_PROCESS
positive regulation of carbohydrate metabolic process
Exact source: GO:0045913
